# Periarticular subcutaneous nodules

Organism: Homo sapiens
Source: Human Phenotype Ontology gene annotations

Subcutaneous nodules that are located in the vicinity of joints.

Genes with this phenotype in their diseases (2):
- ASAH1 (N-acylsphingosine amidohydrolase 1): Farber lipogranulomatosis (OMIM:228000); Farber disease (ORPHA:333, very frequent)
- IARS2 (isoleucyl-tRNA synthetase 2, mitochondrial): Cataract-growth hormone deficiency-sensory neuropathy-sensorineural hearing loss-skeletal dysplasia syndrome (ORPHA:436174, very frequent)

Identifier: HP:0007470
Parent terms: is a Subcutaneous nodule
